Relations of Homo sapiens RNASE12 in curated interaction databases, through Pathway Commons

RNASE12 interacts with GOLM2 (BioGRID) [PMID 32296183]; RNF123 (BioGRID) [PMID 29676528].